Set: brain germinoma
Species: Homo sapiens
Database: Harmonizome dataset DISEASES Text-mining Gene-Disease Association Evidence Scores
Set type: disease
Association: gene-disease associations from automated text-mining of biomedical literature
Measurement: association by text-mining

Genes (12):
AFP, ALPP, ALPG, ALPL, SLC5A7, AVP, ALPI, RBFOX3, PRL, DYNLRB1, SRY, GFAP
